thymidine kinase activity
Escherichia coli K-12, Gene Ontology annotations

Catalysis of the reaction: ATP + thymidine = ADP + thymidine 5'-phosphate.

Identifier: GO:0004797
Parent terms: is a deoxynucleoside kinase activity
Aspect: molecular function
Evidence codes: IBA biological aspect of ancestor; IDA direct assay; IEA electronic annotation

Genes annotated directly (1):
- tdk (thymidine/deoxyuridine kinase): enables, IDA PMID:9092660; IEA; IBA
